Organism: Caenorhabditis elegans
Source: WormBase development annotations

Genes expressed at this stage: WBPaper00040986 (71):
alr-1 ama-1 attf-4 B0310.2 C25D7.10 C50F7.5 cdc-5L ceh-16 ceh-21 ceh-32 ceh-41 ceh-43 ceh-6 cep-1 cnd-1 dhhc-10 die-1 dpy-31 dsl-1 eef-1A.1 egl-27 egl-5 elt-1 elt-6 eor-1
F16B12.6 F21D5.9 fkh-4 gadr-1 ges-1 glp-1 lin-11 lin-26 lin-32 lin-39 lsy-27 mab-5 madf-10 mir-57 mnm-2 moe-3 myrf-2 nfyb-1 nhr-171 nhr-23 nhr-25 nhr-49 nhr-68 nhr-69 pal-1
pbrm-1 pgp-3 pha-4 R144.3 rad-54.L2 rbm-26 saeg-2 sdz-28 sma-9 sup-37 swsn-7 T22C8.3 tbx-11 tbx-8 tbx-9 tlp-1 tps-2 ttx-3 unc-130 vab-7 zip-8

Life stage: 319 min post first-cleavage Ce
The time period encompassing the 319th minute post first cleavage at 20 Centigrade with respect to Sulston's lineage tree.
Identifier: WBls:0000430
Parent terms: is a occurrent; is a C. elegans life stage occurring during enclosing embryo; part of enclosing embryo Ce
